Organism: Homo sapiens
Source: miEAA, miRWalk GO mature

microRNAs (148):
hsa-let-7a-5p hsa-let-7b-5p hsa-let-7c-5p hsa-let-7d-5p hsa-let-7e-5p hsa-let-7f-5p hsa-miR-1-3p hsa-miR-100-5p hsa-miR-101-3p hsa-miR-103a-3p hsa-miR-106b-3p hsa-miR-106b-5p hsa-miR-107 hsa-miR-10a-5p hsa-miR-122-5p hsa-miR-124-3p hsa-miR-125a-5p hsa-miR-125b-5p hsa-miR-126-3p hsa-miR-1260b hsa-miR-128-3p hsa-miR-1296-5p hsa-miR-1301-3p hsa-miR-1303 hsa-miR-1307-3p
hsa-miR-130b-3p hsa-miR-132-3p hsa-miR-135a-5p hsa-miR-138-5p hsa-miR-140-5p hsa-miR-142-3p hsa-miR-143-3p hsa-miR-145-5p hsa-miR-146a-5p hsa-miR-148a-3p hsa-miR-148b-3p hsa-miR-149-3p hsa-miR-149-5p hsa-miR-151a-5p hsa-miR-155-5p hsa-miR-15b-5p hsa-miR-16-5p hsa-miR-17-3p hsa-miR-17-5p hsa-miR-181a-5p hsa-miR-181b-5p hsa-miR-182-5p hsa-miR-183-5p hsa-miR-185-5p hsa-miR-186-5p
hsa-miR-18a-5p hsa-miR-1914-3p hsa-miR-192-5p hsa-miR-193b-3p hsa-miR-193b-5p hsa-miR-194-5p hsa-miR-195-5p hsa-miR-196a-5p hsa-miR-197-3p hsa-miR-19a-3p hsa-miR-19b-3p hsa-miR-200a-3p hsa-miR-200b-3p hsa-miR-204-5p hsa-miR-205-5p hsa-miR-20a-5p hsa-miR-21-5p hsa-miR-214-3p hsa-miR-215-5p hsa-miR-216a-5p hsa-miR-217-5p hsa-miR-221-3p hsa-miR-223-3p hsa-miR-23b-3p hsa-miR-24-2-5p
hsa-miR-24-3p hsa-miR-25-3p hsa-miR-26a-2-3p hsa-miR-26a-5p hsa-miR-26b-5p hsa-miR-27a-3p hsa-miR-28-5p hsa-miR-296-3p hsa-miR-29a-3p hsa-miR-29b-3p hsa-miR-29c-3p hsa-miR-301b-3p hsa-miR-302a-3p hsa-miR-302b-3p hsa-miR-302c-3p hsa-miR-302d-3p hsa-miR-30a-3p hsa-miR-30a-5p hsa-miR-30b-5p hsa-miR-30c-2-3p hsa-miR-30c-5p hsa-miR-30e-3p hsa-miR-31-5p hsa-miR-32-5p hsa-miR-320a-3p
hsa-miR-324-3p hsa-miR-324-5p hsa-miR-328-3p hsa-miR-331-3p hsa-miR-335-5p hsa-miR-33a-3p hsa-miR-33b-5p hsa-miR-340-5p hsa-miR-342-3p hsa-miR-346 hsa-miR-34a-5p hsa-miR-361-5p hsa-miR-374b-5p hsa-miR-375-3p hsa-miR-378a-3p hsa-miR-3909 hsa-miR-421 hsa-miR-423-3p hsa-miR-423-5p hsa-miR-424-5p hsa-miR-425-5p hsa-miR-451a hsa-miR-484 hsa-miR-505-3p hsa-miR-505-5p
hsa-miR-548b-3p hsa-miR-562 hsa-miR-590-3p hsa-miR-615-3p hsa-miR-652-3p hsa-miR-7-5p hsa-miR-708-5p hsa-miR-744-3p hsa-miR-744-5p hsa-miR-766-3p hsa-miR-769-3p hsa-miR-877-3p hsa-miR-877-5p hsa-miR-9-5p hsa-miR-92a-3p hsa-miR-92b-3p hsa-miR-93-3p hsa-miR-93-5p hsa-miR-935 hsa-miR-940 hsa-miR-96-5p hsa-miR-98-5p hsa-miR-99a-5p

microRNA set: GO0035556 intracellular signal transduction
